# SELE -> ELK-SRF Signaling

Organism: Homo sapiens
Source: Enrichr library Elsevier Pathway Collection
Set type: genes taking part in a curated pathway
Resource: http://www.transgene.ru/disease-pathways/

Genes (17):
MAP2K2, MAPK3, RASGRF1, MAPK1, GRB2, RASGRP1, RAF1, SELE, MAP2K1, PLCG1, SRF, ITPR1, PTPN11, SOS1, ELK4, ELK1, MAPKAPK2
